Cell type: Dendritic cell, Lymphoid tissue
Species: Homo sapiens
Database: CellMarker 2.0
Cell Ontology: CL:0000451
Papers: Single-Cell Lymphocyte Heterogeneity in Advanced Cutaneous T-cell Lymphoma Skin Tumors. Clinical cancer research : an official journal of the American Association for 2019 (PMID 31010835)
Tissue: Lymphoid tissue
Condition: normal

Marker genes (1):
- CD1C (CD1c molecule): experiment (PMID 31010835)
